Mitochondrial complex v - atp synthases (MCV-ATPS)
Drosophila melanogaster, FlyBase gene groups

Identifier: FBgg0001384
Parent terms: subgroup of Mitochondrial complex v - f1 subunits (MCV-F1); subgroup of Ligases (LIG)

Members (3):
- ATPsynbeta (ATP synthase, beta subunit)
- ATPsynbetaL (ATP synthase, beta subunit-like)
- blw (bellwether)
